Organism: Homo sapiens
Source: GenCC gene-disease validity submissions

Genes (1):
- MFF (mitochondrial fission factor): strong (autosomal recessive, Labcorp Genetics (formerly Invitae)) PMID:22499341 PMID:26783368; definitive (autosomal recessive, G2P) PMID:22499341 PMID:26783368; strong (autosomal recessive, PanelApp Australia) PMID:22499341 PMID:26783368; supportive (autosomal recessive, Orphanet) PMID:22499341 PMID:26783368

Disease: encephalopathy due to defective mitochondrial and peroxisomal fission 2
Identifier: MONDO:0014905
